Organism: Gallus gallus
Source: Gene Ontology annotations
Aspect: biological process
Evidence codes: IBA biological aspect of ancestor; IEA electronic annotation

Genes annotated directly (1):
- RASGRP1 (RAS guanyl releasing protein 1): involved in, IBA; IEA

Genes annotated directly: involved in, IEA (5):
AP1G1, CADM1, CRTAM, IL12A, LAMP1

Further genes annotated to more specific terms (1):
- IL12B (interleukin 12B)

GO term: positive regulation of natural killer cell mediated cytotoxicity
Any process that activates or increases the frequency, rate or extent of natural killer cell mediated cytotoxicity.
Identifier: GO:0045954
Synonyms: positive regulation of natural killer cell mediated cell death; positive regulation of natural killer cell mediated cell killing; positive regulation of NK cell mediated cell death; positive regulation of NK cell mediated cell killing; positive regulation of NK cell mediated cytotoxicity; up regulation of natural killer cell mediated cytotoxicity
Parent terms: is a positive regulation of leukocyte mediated cytotoxicity; is a positive regulation of natural killer cell mediated immunity; is a regulation of natural killer cell mediated cytotoxicity
Regulates: positively regulates natural killer cell mediated cytotoxicity
Child terms with annotated genes: positive regulation of natural killer cell mediated cytotoxicity directed against tumor cell target (3); susceptibility to natural killer cell mediated cytotoxicity (1); positive regulation of natural killer cell degranulation (2)
